# otolith

Organism: Danio rerio
Source: ZFIN single-gene phenotypes, by affected structure or process
Aspect: zebrafish anatomy

Portion of organism substance composed of calcium carbonate located in the otolith organ and positioned over a sensory macula; two form in each vesicle during the late segmentation period. (Also see Anatomical Atlas entry for otolith by T. Whitfield.)

Genes whose perturbation gives this phenotype (245):
- sbno2a: (broken) WT + MO1-sbno2a ZDB-PUB-111011-8
- prps1b: (decreased distance otolith) AB + MO1-prps1b ZDB-PUB-190316-9
- glula: (fused with otolith) s356tTg + MO1-glula (AB) ZDB-PUB-241114-2; (spatial pattern) s356tTg + MO1-glula (AB) ZDB-PUB-241114-2; (amount) s356tTg + MO1-glula (AB) ZDB-PUB-241114-2
- unm_m392: (quality) unm_m392<m392> (AB) ZDB-PUB-060503-2
- mustn1a: (morphology) AB + MO1-mustn1a ZDB-PUB-140821-3
- ptena: (shape) WT + MO1-ptena ZDB-PUB-050930-12; (decreased amount) WT + MO1-ptena ZDB-PUB-050930-12; (shape) WT + MO2-ptena ZDB-PUB-050930-12; 1 more
- unm_m183: (quality) unm_m183<m183> (AB) ZDB-PUB-060503-2
- pgu: (decreased size) pgu<m286/m286> (AB) ZDB-PUB-970210-22; (quality) pgu<m286> (AB) ZDB-PUB-060503-2
- bch: (decreased size) bch<ti282b/ti282b> ZDB-PUB-970210-20; (quality) bch<ti282b/ti282b> ZDB-PUB-060503-2
- drc2: (increased amount) AB/TU + MO1-drc2 ZDB-PUB-131108-21
- foxj1b: (deformed) foxj1b<tsu10Gt/tsu10Gt> ZDB-PUB-110110-27; (deformed) foxj1b<tsu10Gt/tsu10Gt> + MO3-foxj1b ZDB-PUB-110110-27
- atp1a1a.1: (decreased distance otolith) atp1a1a.1<m523/m523> (AB) ZDB-PUB-970210-23; (decreased size) atp1a1a.1<m115/m115> (AB) ZDB-PUB-970210-23; (decreased distance otolith) atp1a1a.1<m273/m273> (AB) ZDB-PUB-970210-23; 1 more
- puz: (decreased size) puz<tp49c/tp49c> ZDB-PUB-970210-20
- nphp4 (nephronophthisis 4): (amount) WT + MO6-nphp4 ZDB-PUB-120503-24; (amount) WT + MO4-nphp4 ZDB-PUB-120503-24
- malat1: (increased size) WT + MO1-malat1 ZDB-PUB-180925-10
- kcng4b (potassium voltage-gated channel modifier subfamily G member 4b): (increased amount) kcng4b<waw304/waw304> (AB) ZDB-PUB-240317-11; (absence of anatomical entity) kcng4b<waw305/waw305> (AB) ZDB-PUB-240317-11
- kcnip1a: (morphology) AB + MO1-kcnip1a ZDB-PUB-140821-3
- cldnj: (quality) cldnj<hi340aTg> ZDB-PUB-060503-2
- tmc5: (morphology) AB + MO1-tmc5 ZDB-PUB-140821-3
- atp1b2b: (protruding) AB + MO3-atp1b2b ZDB-PUB-080922-14; (decreased amount) AB + MO3-atp1b2b ZDB-PUB-080922-14; (decreased amount) AB + MO4-atp1b2b ZDB-PUB-080922-14; 1 more
- tp53bp2b: (morphology) AB + MO1-tp53bp2b ZDB-PUB-140821-3
- phf8: (increased amount) WT + MO1-phf8 ZDB-PUB-201218-4; (decreased amount) WT + MO1-phf8 ZDB-PUB-201218-4; (malformed) WT + MO1-phf8 ZDB-PUB-201218-4
- unm_tg254c: (quality) unm_tg254c<tg254c> ZDB-PUB-060503-2
- daw1: (mislocalised) AB + MO2-daw1 ZDB-PUB-100625-18; (mislocalised) AB + MO1-daw1 ZDB-PUB-100625-18; (fused with otolith) daw1<b1403/b1403> (AB) ZDB-PUB-220622-4; 2 more
- esrrga: (decreased amount) WT + MO1-esrrga ZDB-PUB-140513-127; (decreased amount) WT + MO2-esrrga ZDB-PUB-140513-127
- dad: (quality) dad<m549> (AB) ZDB-PUB-060503-2
- drc4: (morphology) WT + MO1-drc4 ZDB-PUB-090330-2
- cldn7a: (absent) AB + MO2-cldn7a ZDB-PUB-170824-4
- epcam: (decreased size) epcam<hi2151Tg/hi2151Tg> ZDB-PUB-090720-6; (quality) epcam<hi2151Tg> ZDB-PUB-060503-2; (quality) epcam<hi2836Tg> ZDB-PUB-060503-2; 5 more
- unm_m431: (quality) unm_m431<m431> (AB) ZDB-PUB-060503-2
- fxn: (increased amount) WT + MO1-fxn ZDB-PUB-250109-59
- kif15: (decreased amount) AB + MO2-kif15 ZDB-PUB-220405-11; (mislocalised) AB + MO2-kif15 ZDB-PUB-220405-11; (morphology) AB + MO2-kif15 ZDB-PUB-220405-11; 1 more
- sll: (quality) sll<tu43/tu43> ZDB-PUB-060503-2; (morphology) sll<tu43/tu43> ZDB-PUB-970210-32
- unm_m490: (quality) unm_m490<m490> (AB) ZDB-PUB-060503-2
- unm_th276: (quality) unm_th276<th276> ZDB-PUB-060503-2
- sbno1: (broken) WT + MO1-sbno1 ZDB-PUB-111011-8
- mafba: (lumen increased area) mafba<hzu17/hzu17> ZDB-PUB-211129-55; (decreased area) mafba<hzu17/hzu17> ZDB-PUB-211129-55
- supt6h: (decreased size) supt6h<m313/m313> (AB) ZDB-PUB-970210-23; (quality) supt6h<m313/m313> (AB) ZDB-PUB-060503-2
- pkt: (decreased size) pkt<m288/m288> (AB) ZDB-PUB-970210-22
- sub: (decreased size) sub<tq289a/tq289a> ZDB-PUB-970210-20; (decreased amount) sub<tq289a/tq289a> ZDB-PUB-970210-21; (quality) sub<tq289a> ZDB-PUB-060503-2
- hnf1ba: (shape) hnf1ba<hi2169Tg/hi2169Tg> ZDB-PUB-061227-15
- unm_tu242d: (quality) unm_tu242d<tu242d> ZDB-PUB-060503-2
- unm_te262e: (quality) unm_te262e<te262e> ZDB-PUB-060503-2
- sed: (quality) sed<m327> (AB) ZDB-PUB-060503-2; (decreased size) sed<m327/m327> (AB) ZDB-PUB-970210-23
- sparc: (mislocalised) WT + MO4-sparc ZDB-PUB-080915-19; (decreased size) WT + MO4-sparc ZDB-PUB-080915-19; (fused with otolith) WT + MO4-sparc ZDB-PUB-080915-19; 3 more
- otog: (quality) otog<tg203d> ZDB-PUB-060503-2; (quality) otog<te296f> ZDB-PUB-060503-2; (quality) otog<ti272c> ZDB-PUB-060503-2; 15 more
- cep20: (increased amount) cep20<zf3083/zf3083> ZDB-PUB-181127-82; (increased amount) AB + MO1-cep20 ZDB-PUB-181127-82
- frk: (decreased distance otolith) WT + MO1-frk + MO2-frk ZDB-PUB-220908-8; (decreased size) WT + MO1-frk + MO2-frk ZDB-PUB-220908-8
- gpr22a: (fused with otolith) WT + MO1-gpr22a + MO4-tp53 ZDB-PUB-141022-1
- fgf3 (fibroblast growth factor 3): (fused with otolith) AB + CRISPR2-fgf3 + CRISPR3-fgf3 ZDB-PUB-190501-4; (fused with otolith) fgf3<t24152/t24152> (TU) ZDB-PUB-190501-4; (fused with otolith) AB + MO9-fgf3 ZDB-PUB-190501-4
- atp6v1b2a: (decreased size) atp6v1ba<oi9/oi9> ZDB-PUB-240128-1; (decreased size) AB + MO1-atp6v1ba ZDB-PUB-240128-1
- ambra1a: (decreased size) WT + MO1-ambra1a + MO4-tp53 ZDB-PUB-130201-15; (decreased size) WT + MO1-ambra1a ZDB-PUB-130201-15; (decreased size) WT + MO2-ambra1a ZDB-PUB-130201-15
- cep290: (amount) AB/TU + MO7-cep290 ZDB-PUB-210623-4; (amount) AB/TU + MO2-cep290 ZDB-PUB-210623-4; (malformed) cep290<sa1383/sa1383> ZDB-PUB-211216-18; 2 more
- wei: (decreased size) wei<to11/to11> ZDB-PUB-970210-20
- tubb4bb: (malformed) WT + MO2-tubb4b ZDB-PUB-161203-11; (malformed) WT + MO1-tubb4b ZDB-PUB-161203-11
- cfap20dc: (morphology) AB + MO1-cfap20dc ZDB-PUB-140821-3
- men: (quality) men<tm121> ZDB-PUB-060503-2
- pou5f3: (quality) pou5f3<hi349Tg> ZDB-PUB-060503-2; (quality) pou5f3<hi1757Tg> ZDB-PUB-060503-2; (quality) pou5f3<hi1940Tg> ZDB-PUB-060503-2
- gcm2: (decreased size) gcm2<w40/w40> (AB) ZDB-PUB-140629-4
- lit: (decreased size) lit<m181/m181> (AB) ZDB-PUB-970210-23; (quality) lit<m433> (AB) ZDB-PUB-060503-2; (decreased distance otolith) lit<m181/m181> (AB) ZDB-PUB-970210-23; 3 more
- otop1: (quality) otop1<tm317d/tm317d> ZDB-PUB-060503-2
- arhgef18b (Rho/Rac guanine nucleotide exchange factor 18b): (morphology) AB + MO1-arhgef18b ZDB-PUB-140821-3
- raf1a: (position) WT + MO1-raf1a ZDB-PUB-070711-24
- slc44a4: (mislocalised) AB + MO1-slc44a4 ZDB-PUB-161226-1; (decreased size) AB + MO2-slc44a4 ZDB-PUB-161226-1; (mislocalised) AB + MO2-slc44a4 ZDB-PUB-161226-1; 3 more
- tgfb1a: (decreased amount) AB + MO2-tgfb1a + MO4-tp53 ZDB-PUB-131202-1
- unm_m539: (quality) unm_m539<m539> (AB) ZDB-PUB-060503-2
- rgs18: (deformed) AB + MO1-rgs18 ZDB-PUB-120207-16; (absent) AB + MO1-rgs18 ZDB-PUB-120207-16; (mislocalised) AB + MO1-rgs18 ZDB-PUB-120207-16
- miz: (quality) miz<m293> (AB) ZDB-PUB-060503-2; (decreased size) miz<m293/m293> (AB) ZDB-PUB-970210-22
- hes4: (decreased size) her9<co66/co66>; b1212Tg/b1212Tg ZDB-PUB-221230-3
- hek: (quality) hek<m504> (AB) ZDB-PUB-060503-2
- cfdp1: (fused with otolith) AB + MO1-cfdp1 ZDB-PUB-171107-6; (morphology) AB + MO1-cfdp1 ZDB-PUB-171107-6; (morphology) WT + MO2-cfdp1 ZDB-PUB-230812-44
- si:ch211-212d10.1: (morphology) AB + MO1-si:ch211-212d10.1 ZDB-PUB-140821-3
- kics2: (decreased amount) AB/EKW + MO2-kics2 ZDB-PUB-250119-2; (decreased amount) AB/EKW + MO1-kics2 ZDB-PUB-250119-2
- grhl2b: (decreased size) AB + MO1-grhl2b + MO5-tp53 ZDB-PUB-110603-18; (absent) WT + MO2-grhl2b ZDB-PUB-120111-25; (decreased size) grhl2b<tsu086Gt/tsu086Gt> (AB) ZDB-PUB-110603-18; 1 more
- unm_m219: (quality) unm_m219<m219> (AB) ZDB-PUB-060503-2
- nme5: (morphology) AB + MO1-nme5 ZDB-PUB-200403-112
- mir18a: (decreased amount) WT + MO2-mir18a ZDB-PUB-090511-8; (decreased size) WT + MO1-mir18a ZDB-PUB-090511-8; (decreased size) WT + MO3-mir18a ZDB-PUB-090511-8; 1 more
- hos: (decreased size) hos<m751/m751> (AB) ZDB-PUB-970210-23; (mislocalised) hos<m751/m751> (AB) ZDB-PUB-970210-23; (quality) hos<m751> (AB) ZDB-PUB-060503-2
- kcnb1: (increased amount) kcnb1<sq301/sq301> (AB) ZDB-PUB-240317-11
- ptpn11a: (decreased size) WT + MO4-ptpn11a ZDB-PUB-200802-4; (position) WT + MO1-ptpn11a ZDB-PUB-070711-24
- bmp1a: (increased size) AB + CRISPR1-bmp1a ZDB-PUB-220126-38
- ttc39c: (morphology) WT + MO1-ttc39c ZDB-PUB-150411-2
- mib1: (decreased distance otolith) mib1<m132/m132> (AB) ZDB-PUB-970210-23; (quality) mib1<m178/m178> (AB) ZDB-PUB-060503-2; (quality) mib1<m132/m132> (AB) ZDB-PUB-060503-2; 1 more
- tecta: (mislocalised) tecta<tl20e/tl20e> ZDB-PUB-970210-20; (detached from otolith organ) tecta<tl20e/tl20e> ZDB-PUB-970210-20; (quality) tecta<tl20e> ZDB-PUB-060503-2
- npc2.1: (absent) npc2.1<y536/y536> (EKW) ZDB-PUB-210317-6
- chd7: (increased variability of size) AB + MO1-chd7 ZDB-PUB-120301-9; (morphology) chd7<ncu101/+> (TL) ZDB-PUB-230131-32; (increased size) AB + MO1-chd7 ZDB-PUB-120301-9; 8 more
- stm: (star shaped) WT + MO1-stm ZDB-PUB-031014-4; (angular) WT + MO1-stm ZDB-PUB-031014-4
- unm_m690: (quality) unm_m690<m690> (AB) ZDB-PUB-060503-2
- bbs9: (malformed) bbs9<sa14425/sa14425> ZDB-PUB-211216-18
- kif14: (amount) kif14<sa24165/sa24165> ZDB-PUB-181103-10; (mislocalised) WT + MO1-kif14 ZDB-PUB-181103-10; (size) WT + MO1-kif14 ZDB-PUB-181103-10; 5 more
- eps: (decreased size) eps<tt286c/tt286c> ZDB-PUB-970210-20; (quality) eps<tt286c> ZDB-PUB-060503-2
- dynlt2b: (morphology) WT + MO1-dynlt2b + MO4-tp53 ZDB-PUB-170214-174
- mko: (fused with otolith) mko<jj108/jj108> (AB) ZDB-PUB-070629-12
- mir194a: (increased amount) AB + MO1-mir194a ZDB-PUB-180324-11; (fused with otolith) AB + MO1-mir194a ZDB-PUB-180324-11
- unm_tn218d: (quality) unm_tn218d<tn218d> ZDB-PUB-060503-2
- clic5b: (mislocalised) li1Tg + MO2-clic5b ZDB-PUB-231018-54; (mislocalised) li1Tg + MO1-clic5b ZDB-PUB-231018-54
- blc: (quality) blc<th204b/th204b> ZDB-PUB-060503-2; (decreased size) blc<ty89/ty89> ZDB-PUB-970210-20; (decreased size) blc<th204b/th204b> ZDB-PUB-970210-20; 3 more
- cdh11: (decreased amount) WT + MO2-cdh11 ZDB-PUB-090716-3; (decreased size) WT + MO2-cdh11 ZDB-PUB-090716-3
- pes1: (morphology) pes<vu166/vu166>; vu12Tg ZDB-PUB-120306-13; (morphology) pes<vu166/+>; pes<hi2Tg/+>; vu12Tg ZDB-PUB-120306-13
- gnptab: (decreased size) WT + MO1-gnptab ZDB-PUB-091023-51; (decreased size) WT + MO2-gnptab ZDB-PUB-091023-51
- eya1: (decreased size) eya1<tc257e/tc257e> ZDB-PUB-970210-20; (quality) eya1<to15b/to15b> ZDB-PUB-060503-2; (decreased size) eya1<hi2933Tg/hi2933Tg> ZDB-PUB-040708-1; 7 more
- hdac1: (decreased size) hdac1<hi1618Tg/hi1618Tg> ZDB-PUB-040708-1; (decreased distance otolith) hdac1<hi1618Tg/hi1618Tg> ZDB-PUB-040708-1; (quality) hdac1<hi2628Tg> ZDB-PUB-060503-2; 2 more
- si:dkey-26i13.8: (morphology) AB + MO1-si:dkey-26i13.8 ZDB-PUB-140821-3
- rerea: (quality) rerea<ru622/ru622> ZDB-PUB-060503-2
- sox10: (decreased size) sox10<m241/m241> (AB) ZDB-PUB-970210-23; (decreased distance otolith) sox10<m241/m241> (AB) ZDB-PUB-970210-23; (decreased size) sox10<t3/t3> ZDB-PUB-970210-20; 6 more
- dzip1: (deformed) dzip1<ts294e/ts294e> ZDB-PUB-110110-27
- orc1 (origin recognition complex, subunit 1): (decreased amount) AB + MO2-orc1 + MO3-orc1 ZDB-PUB-110317-7; (decreased amount) AB + MO1-orc1 ZDB-PUB-110317-7
- dlx3b: (decreased amount) WT + MO2-dlx3b ZDB-PUB-020701-7; (decreased amount) WT + MO5-dlx3b ZDB-PUB-020701-7
- nin (ninein (GSK3B interacting protein)): (decreased size) WT + MO1-nin ZDB-PUB-120831-3
- ctsd: (decreased size) WT + MO1-ctsd ZDB-PUB-110713-69
- cfap53: (morphology) WT + MO1-cfap53 ZDB-PUB-141217-15; (morphology) WT + MO2-cfap53 ZDB-PUB-141217-15
- unm_tu274a: (quality) unm_tu274a<tu274a> ZDB-PUB-060503-2
- unm_m554: (quality) unm_m554<m554> (AB) ZDB-PUB-060503-2
- nek1: (non-functional) WT + MO1-nek1 ZDB-PUB-170214-152
- dnaaf3: (amount) WT + MO2-dnaaf3 ZDB-PUB-120306-22; (malformed) WT + MO2-dnaaf3 ZDB-PUB-120306-22; (amount) WT + MO1-dnaaf3 ZDB-PUB-120306-22; 1 more
- ak9: (morphology) AB + MO1-ak9 ZDB-PUB-140821-3
- stw: (decreased size) stw<tw29c/tw29c> ZDB-PUB-970210-20
- tekt1: (malformed) WT + MO1-tekt1 ZDB-PUB-171110-3
- foxi1: (quality) foxi1<em1/em1> ZDB-PUB-060503-2; (decreased size) foxi1<hi1321Tg/hi1321Tg> ZDB-PUB-040708-1; (mislocalised) foxi1<m271/m271> (AB) ZDB-PUB-970210-23
- nob: (quality) nob<tt288/tt288> ZDB-PUB-060503-2; (decreased size) nob<tt288/tt288> ZDB-PUB-970210-20; (decreased size) nob<tt288/tt288> ZDB-PUB-970210-33
- cfap298: (increased amount) AB/TU + MO1-cfap298 ZDB-PUB-131108-21
- cep131: (mislocalised) WT + MO1-cep131 ZDB-PUB-090310-1
- lrp5 (low density lipoprotein receptor-related protein 5): (absent) WT + MO5-lrp5 + MO6-lrp5 ZDB-PUB-170706-7; (decreased amount) WT + MO5-lrp5 + MO6-lrp5 ZDB-PUB-170706-7
- wnt5b: (deformed) AB + MO1-wnt5b ZDB-PUB-120207-16
- myo6a: (decreased size) AB + MO3-myo6a ZDB-PUB-220326-5
- wwc1: (decreased amount) WT + MO1-wwc1 ZDB-PUB-151109-1
- cyb5d1: (increased amount) WT + MO1-cyb5d1 ZDB-PUB-210421-1; (increased amount) cyb5d1<ouc2024/ouc2024> ZDB-PUB-210421-1
- hmx3a: (fused with otolith) hmx3a<su3/su3> ZDB-PUB-201021-11; (fused with otolith) hmx3a<su43Tg/su43Tg> ZDB-PUB-201021-11; (fused with otolith) AB + MO1-hmx3a ZDB-PUB-100105-36; 1 more
- hsd: (decreased size) hsd<ta51d/ta51d> ZDB-PUB-970210-20; (quality) hsd<ta51d> ZDB-PUB-060503-2; (quality) hsd<ta229a> ZDB-PUB-060503-2; 1 more
- kars1: (decreased size) kars1<omf2/omf2> (NHGRI-1) ZDB-PUB-210629-14; (decreased size) kars1<omf1/omf1> (NHGRI-1) ZDB-PUB-210629-14
- unm_m675: (quality) unm_m675<m675> (AB) ZDB-PUB-060503-2
- pax2a: (malformed) WT + MO6-pax2a ZDB-PUB-161203-11; (malformed) WT + MO1-pax2a ZDB-PUB-161203-11
- prdm1a: (decreased size) prdm1a<m805/m805> ZDB-PUB-090929-9
- unm_m269: (quality) unm_m269<m269> (AB) ZDB-PUB-060503-2
- s1pr2: (malformed) WT + MO1-s1pr2 ZDB-PUB-131122-15; (increased size) WT + MO1-s1pr2 ZDB-PUB-131122-15
- cfap161: (increased amount) AB/TU + MO1-cfap161 ZDB-PUB-131108-21
- cntrob: (physical object quality) WT + MO1-cntrob ZDB-PUB-180223-1
- magi3b: (morphology) AB + MO1-magi3b ZDB-PUB-140821-3
- unm_m471: (quality) unm_m471<m471> (AB) ZDB-PUB-060503-2
- unm_m198: (quality) unm_m198<m198> (AB) ZDB-PUB-060503-2
- dnai4: (position) WT + MO2-dnai4 ZDB-PUB-180731-13; (decreased size) WT + MO1-dnai4 ZDB-PUB-180731-13; (position) WT + MO1-dnai4 ZDB-PUB-180731-13; 1 more
- si:dkey-165a24.9: (morphology) AB + MO1-si:dkey-165a24.9 ZDB-PUB-140821-3
- lrrc23: (mislocalised) lrrc23<ouc2007/ouc2007> ZDB-PUB-180225-1; (mislocalised) lrrc23<ouc2008/ouc2008> ZDB-PUB-180225-1
- znf703: (increased amount) WT + CRISPR1-znf703 ZDB-PUB-150904-15; (increased amount) WT + MO1-znf703 ZDB-PUB-150904-15
- stxbp3: (decreased size) stxbp3<hi2285Tg/hi2285Tg> ZDB-PUB-040708-1; (quality) stxbp3<hi2285Tg> ZDB-PUB-060503-2
- clx: (decreased size) clx<tj244/tj244> ZDB-PUB-970210-33; (decreased size) clx<tj244/tj244> ZDB-PUB-970210-20; (quality) clx<tj244/tj244> ZDB-PUB-060503-2
- nfe2: (mislocalised) nfe2<mi4002/mi4002> (AB/TL) ZDB-PUB-161008-6
- unm_m251: (quality) unm_m251<m251> (AB) ZDB-PUB-060503-2
- emp: (quality) emp<m107> (AB) ZDB-PUB-060503-2
- unm_m720: (quality) unm_m720<m720> (AB) ZDB-PUB-060503-2
- marcksl1b: (increased amount) WT + MO2-marcksl1b ZDB-PUB-160825-7
- wars1: (decreased size) s356tTg + CRISPR1-wars1 + CRISPR2-wars1 + CRISPR3-wars1 + CRISPR4-wars1 ZDB-PUB-220712-12
- kei: (quality) kei<tj229f/tj229f> ZDB-PUB-060503-2; (quality) kei<tb213b/tb213b> ZDB-PUB-060503-2; (quality) kei<tc242a/tc242a> ZDB-PUB-060503-2; 2 more
- ncoa3: (regulation of bone mineralization disrupted) ncoa3<bsl456/bsl456>; hu5910Tg; um14Tg ZDB-PUB-201217-13
- disp1 (dispatched RND transporter family member 1): (decreased size) disp1<tf18b/tf18b> ZDB-PUB-030304-16
- smo: (fused with otolith) smo<hi1640Tg/hi1640Tg> ZDB-PUB-190426-5; (decreased size) smo<b641/b641> (AB) ZDB-PUB-030304-16; (decreased size) smo<jj392/jj392> (AB) ZDB-PUB-070629-12; 2 more
- mnl: (quality) mnl<z2> (AB) ZDB-PUB-060503-2
- sema3e: (mislocalised) WT + MO3-sema3e ZDB-PUB-190830-17
- odad4 (outer dynein arm docking complex subunit 4): (morphology) WT + MO1-odad4 ZDB-PUB-150411-2
- roo: (fused with otolith) roo<jj61/jj61> (AB) ZDB-PUB-070629-12
- znk: (quality) znk<m574> (AB) ZDB-PUB-060503-2
- dynlt5: (malformed) WT + MO2-dynlt5 ZDB-PUB-161203-11; (malformed) WT + MO1-dynlt5 ZDB-PUB-161203-11
- ttc36: (morphology) WT + MO1-ttc36 ZDB-PUB-150411-2
- unm_to275b: (quality) unm_to275b<to275b> ZDB-PUB-060503-2
- pcgf1: (absent) pcgf1<ul1/ul1> (TU) ZDB-PUB-160722-2
- unm_m150: (quality) unm_m150<m150> (AB) ZDB-PUB-060503-2
- fll: (quality) fll<m517> (AB) ZDB-PUB-060503-2
- wup: (decreased size) wup<tj241b/tj241b> ZDB-PUB-970210-20; (quality) wup<tj241b/tj241b> ZDB-PUB-060503-2
- lepr: (decreased size) WT + MO1-lepr ZDB-PUB-120802-10
- fgf8a: (bone mineralization decreased occurrence) fgf8a<ti282a/ti282a> ZDB-PUB-190902-20; (bone mineralization decreased occurrence) fgf8a<ti282a/+> ZDB-PUB-190902-20
- rpl11: (deformed) WT + MO1-rpl11 ZDB-PUB-090112-14
- bbs2: (malformed) bbs2<sa2952/sa2952> ZDB-PUB-211216-18
- ttc4: (morphology) WT + MO1-ttc4 ZDB-PUB-150411-2
- slbp: (fused with otolith) slbp<ty77e/ty77e> ZDB-PUB-190130-16; (decreased size) slbp<ty77e/ty77e> ZDB-PUB-190130-16
- tectb: (decreased amount) WT + MO1-tectb + MO3-tp53 ZDB-PUB-110811-36; (fused with otolith) WT + MO1-tectb + MO3-tp53 ZDB-PUB-110811-36; (decreased amount) WT + MO2-tectb + MO3-tectb ZDB-PUB-110811-36; 3 more
- tan: (morphology) tan<to216b/to216b> ZDB-PUB-970210-25; (quality) tan<to216b/to216b> ZDB-PUB-060503-2
- dla: (malformed) dla<dx2/dx2> ZDB-PUB-000201-15
- dnaaf1: (morphology) WT + MO2-dnaaf1 ZDB-PUB-090330-2
- cldn3c: (decreased amount) AB + MO4-cldn3c ZDB-PUB-210529-6; (shape) AB + MO4-cldn3c ZDB-PUB-210529-6
- psmd3: (decreased amount) WT + MO1-psmd3 ZDB-PUB-151109-1
- spok: (decreased size) spok<tc311/tc311> ZDB-PUB-970210-20; (quality) spok<tc311/tc311> ZDB-PUB-060503-2
- obscnb: (decreased amount) WT + MO3-obscnb + MO4-obscnb ZDB-PUB-091204-19
- tekt3: (malformed) WT + MO2-tekt3 ZDB-PUB-161203-11; (malformed) WT + MO1-tekt3 ZDB-PUB-161203-11
- cldn7b: (absent) cldn7b<ihb255Gt/ihb255Gt> (AB) ZDB-PUB-170824-4
- coch: (malformed) WT + MO1-coch ZDB-PUB-211216-18; (malformed) coch<sh536/sh536> ZDB-PUB-211216-18
- atp2b1a: (fused with otolith) WT + MO1-atp2b1a ZDB-PUB-090217-47; (decreased size) sqet4Et + MO2-atp2b1a ZDB-PUB-101122-20
- lepa: (decreased size) WT + MO2-lepa ZDB-PUB-120802-10
- slc26a2: (fused with otolith) AB + MO1-slc26a2 ZDB-PUB-150917-4; (decreased size) AB + MO1-slc26a2 ZDB-PUB-150917-4; (amount) AB + MO1-slc26a2 ZDB-PUB-150917-4; 1 more
- unm_tg225: (quality) unm_tg225<tg225> ZDB-PUB-060503-2
- atp6v1e1b: (decreased size) atp6v1e1b<hi577aTg/hi577aTg> ZDB-PUB-040708-1; (decreased size) atp6v1e1b<hi577aTg/hi577aTg> ZDB-PUB-020521-9; (quality) atp6v1e1b<hi577aTg> ZDB-PUB-060503-2
- unm_m234: (quality) unm_m234<m234> (AB) ZDB-PUB-060503-2
- otomp: (decreased size) WT + MO1-otomp ZDB-PUB-071125-3
- unm_th279c: (quality) unm_th279c<th279c> ZDB-PUB-060503-2
- plcxd2: (morphology) AB + MO1-plcxd2 ZDB-PUB-140821-3
- slc12a8: (malformed) WT + MO2-slc12a8 ZDB-PUB-161203-11; (malformed) WT + MO1-slc12a8 ZDB-PUB-161203-11
- unm_m548: (quality) unm_m548<m548> (AB) ZDB-PUB-060503-2
- tbx2b: (fused with otolith) tbx2b<c144/c144> (AB) ZDB-PUB-080414-4
- cep41: (position) WT + MO1-cep41 ZDB-PUB-120117-22
- fosab: (fused with otolith) WT + MO2-fosab ZDB-PUB-230904-62
- cp (ceruloplasmin): (morphology) AB + MO1-cp ZDB-PUB-140821-3
- msrb3: (fused with otolith) AB + MO1-msrb3 ZDB-PUB-151028-7; (decreased size) AB + MO1-msrb3 ZDB-PUB-151028-7; (mislocalised) AB + MO1-msrb3 ZDB-PUB-151028-7; 5 more
- unm_m428: (quality) unm_m428<m428> (AB) ZDB-PUB-060503-2
- dhx38: (decreased amount) dhx38<hzu20/hzu20> ZDB-PUB-250126-14; (decreased distribution) dhx38<hzu20/hzu20> ZDB-PUB-250126-14; (decreased size) dhx38<hzu20/hzu20> ZDB-PUB-250126-14
- cep70: (mislocalised) WT + MO1-cep70 ZDB-PUB-090310-1
- sec61a1a: (decreased size) sec61a1a<hi1058Tg/hi1058Tg> ZDB-PUB-060616-39; (quality) sec61a1a<hi2839bTg> ZDB-PUB-060503-2; (decreased size) sec61a1a<hi1058Tg/hi1058Tg> ZDB-PUB-020521-9; 2 more
- atg5 (ATG5 autophagy related 5 homolog (S. cerevisiae)): (decreased amount) TU + MO1-atg5 ZDB-PUB-111122-13; (decreased amount) TU + MO2-atg5 ZDB-PUB-111122-13
- unm_tf234: (quality) unm_tf234<tf234> ZDB-PUB-060503-2
- dzip1l: (increased amount) WT + MO3-dzip1l ZDB-PUB-170523-4; (increased amount) dzip1l<sq37/sq37> ZDB-PUB-170523-4
- rpe: (malformed) WT + MO1-rpe ZDB-PUB-161203-11; (malformed) WT + MO2-rpe ZDB-PUB-161203-11
- npc1 (Niemann-Pick disease, type C1): (absent) npc1<hg37/hg37> (EKW) ZDB-PUB-210317-6
- grhl1: (mislocalised) AB + MO1-grhl1 ZDB-PUB-150422-3; (decreased size) AB + MO1-grhl1 ZDB-PUB-150422-3; (amount) AB + MO1-grhl1 ZDB-PUB-150422-3
- esrrgb: (absent) WT + MO2-esrrgb ZDB-PUB-140513-127; (absent) WT + MO1-esrrgb ZDB-PUB-140513-127
- camk2g1: (decreased size) WIK/AB + CRISPR1-camk2g1 + CRISPR5-camk2g1 + CRISPR6-camk2g1 + CRISPR7-camk2g1 ZDB-PUB-200403-52; (decreased size) WIK/AB + MO1-camk2g1 ZDB-PUB-200403-52; (mislocalised) WT + MO1-camk2g1 ZDB-PUB-130709-33; 2 more
- unm_m562: (quality) unm_m562<m562> (AB) ZDB-PUB-060503-2
- nop56: (decreased area) nop56<sa12582/sa12582> ZDB-PUB-220827-10
- ofd1: (decreased size) WT + MO1-ofd1 ZDB-PUB-081031-7; (increased amount) WT + MO1-ofd1 ZDB-PUB-081031-7
- ces3: (morphology) AB + MO1-ces3 ZDB-PUB-140821-3
- cep120 (centrosomal protein 120): (morphology) WT + MO1-cep120 ZDB-PUB-141102-1
- zmynd10: (increased amount) WT + MO1-zmynd10 ZDB-PUB-130816-3
- spa17: (morphology) AB + MO1-spa17 ZDB-PUB-140821-3
- ttc9c: (morphology) WT + MO1-ttc9c ZDB-PUB-150411-2
- col11a1b: (decreased amount) AB + MO1-col11a1b ZDB-PUB-200904-1; (increased amount) AB + MO1-col11a1b ZDB-PUB-200904-1
- mir15a-1 (microRNA 15a-1): (malformed) WT + MO1-mir15a-1 ZDB-PUB-090511-8
- sah: (decreased size) sah<tq251e/tq251e> ZDB-PUB-970210-20; (quality) sah<tq251e/tq251e> ZDB-PUB-060503-2
- dnaaf11: (morphology) WT + MO2-dnaaf11 ZDB-PUB-090429-9
- pcsk7: (decreased amount) AB + MO1-pcsk7 + MO4-tp53 ZDB-PUB-131202-1; (increased amount) AB + MO2-pcsk7 ZDB-PUB-131202-1; (decreased amount) AB + MO1-pcsk7 ZDB-PUB-131202-1
- lect2.1: (morphology) AB + MO1-lect2.1 ZDB-PUB-140821-3
- hmx2: (fused with otolith) AB + MO1-hmx2 ZDB-PUB-100105-36; (fused with otolith) AB + MO2-hmx2 ZDB-PUB-100105-36
- alkbh3: (morphology) AB + MO1-alkbh3 ZDB-PUB-220315-7
- crocc2: (morphology) AB + MO1-crocc2 ZDB-PUB-140821-3
- col11a1a: (absent) AB + MO2-col11a1a ZDB-PUB-200904-1; (increased amount) AB + MO2-col11a1a ZDB-PUB-200904-1; (decreased amount) AB + MO2-col11a1a ZDB-PUB-200904-1; 2 more
- iqce: (amount) AB + MO1-iqce ZDB-PUB-190925-14
- ak5: (malformed) WT + MO2-ak5 ZDB-PUB-161203-11; (malformed) WT + MO1-ak5 ZDB-PUB-161203-11
- vangl2: (amount) vangl2<m209/m209> ZDB-PUB-100726-9
- unm_tc323a: (morphology) unm_tc323a<tc323a/tc323a> ZDB-PUB-970210-9; (quality) unm_tc323a<tc323a> ZDB-PUB-060503-2
- clic6: (morphology) AB + MO1-clic6 ZDB-PUB-140821-3
- mns1: (morphology) AB + MO2-mns1 ZDB-PUB-140821-3
- cnga2a: (malformed) WT + MO2-cnga2a ZDB-PUB-161203-11; (malformed) WT + MO1-cnga2a ZDB-PUB-161203-11
- vdrb: (non-functional) AB + MO2-vdrb ZDB-PUB-160818-14
- ambra1b: (decreased size) WT + MO2-ambra1b ZDB-PUB-130201-15; (decreased size) WT + MO1-ambra1b ZDB-PUB-130201-15; (decreased size) WT + MO1-ambra1b + MO4-tp53 ZDB-PUB-130201-15
- pno: (mislocalised) pno<jj386/jj386> (AB) ZDB-PUB-070629-12; (mislocalised) pno<jj354/jj354> (AB) ZDB-PUB-070629-12; (decreased size) pno<jj354/jj354> (AB) ZDB-PUB-070629-12
- oc90 (otoconin 90): (aplastic) WT + MO1-oc90 ZDB-PUB-071125-3; (decreased size) WT + MO1-oc90 ZDB-PUB-071125-3
- unm_m389: (quality) unm_m389<m389> (AB) ZDB-PUB-060503-2
- dnaaf6: (amount) dnaaf6<hi1392Tg/hi1392Tg> ZDB-PUB-181115-16
- unm_m96: (quality) unm_m96<m96> (AB) ZDB-PUB-060503-2

Further genes annotated to more specific terms (11):
abcb6a, cod, ext2, gjb8, lmx1bb, nherf1a, otogl, peb, rsph3, rsph4a, ter

Identifier: ZFA:0001617
Synonyms: statolith
Parent terms: is a anatomical entity; is a portion of organism substance; part of otic vesicle; part of otolith organ
Child terms with annotated genes: asteriscus (1); lapillus (20); sagitta (21)
